mitotic metaphase chromosome alignment
Xenopus tropicalis, Gene Ontology annotations

A chromosome localization process whereby chromosomes are positioned in a specific order and orientation at the metaphase plate (spindle equator), during mitotic chromosome segregation. This alignment ensures that each daughter cell will receive the correct number of chromosomes during cell division.

Identifier: GO:0007080
Parent terms: is a metaphase chromosome alignment; is a mitotic cell cycle process; part of mitotic sister chromatid segregation
Child terms with annotated genes: attachment of mitotic spindle microtubules to kinetochore (9); repair of mitotic kinetochore microtubule attachment defect (1)
Aspect: biological process
Evidence codes: IBA biological aspect of ancestor; ISS sequence or structural similarity

Genes annotated directly: acts upstream of or within, ISS (6):
- cul3 (cullin 3)
- eml4 (echinoderm microtubule associated protein like 4)
- seh1l (SEH1 like nucleoporin)
- ska1 (spindle and kinetochore associated complex subunit 1)
- ska3 (spindle and kinetochore associated complex subunit 3)
- spdl1 (spindle apparatus coiled-coil protein 1)

Genes annotated directly: involved in, IBA (4):
TGas113e22.1, ankrd53, ccnb1, ccnb1.2

Further genes annotated to more specific terms (6):
- cenpc (centromere protein C)
- mapre1 (microtubule associated protein RP/EB family member 1)
- ndc80 (NDC80 kinetochore complex component)
- mad1l1 (mitotic arrest deficient 1 like 1)
- champ1 (chromosome alignment maintaining phosphoprotein 1)
- aurkb (aurora kinase B)
